Set: Vaccinia virus Ankara inactive superoxide dismutase-like protein in core
Species: Homo sapiens
Database: Enrichr library Virus-Host PPI P-HIPSTer 2020
Set type: human proteins that interact, or are predicted to interact, with a virus or viral protein
Resource: http://phipster.org/

Genes (30):
APP, ATM, B2M, BAG3, CCS, CUL1, CUL3, ELAVL1, EP300, EZR, FN1, GRB2, LILRB1, MSN, PSMD4, SFN, SOD1, SOD3, SRC, STAT1, STAT3, TARS1, TP53, VCAM1, YWHAB,
YWHAE, YWHAG, YWHAH, YWHAQ, YWHAZ
